# abnormally localised retinal pigmented epithelium

Organism: Xenopus tropicalis
Source: Xenbase phenotype annotations

An abnormally localised retinal pigmented epithelium.

Genes whose perturbation gives this phenotype (1):
- bcor (BCL6 corepressor): morpholino injection PMID:17517692

Identifier: XPO:0127586
Synonyms: abnormal position of retinal pigmented epithelium
